GO term: non-motile cilium membrane
Species: Xenopus tropicalis
Database: Gene Ontology annotations
Description: The portion of the plasma membrane surrounding a non-motile cilium.
Identifier: GO:0098804
Parent terms: is a ciliary membrane; part of non-motile cilium
Aspect: cellular component
Evidence codes: ISS sequence or structural similarity

Genes annotated directly (1):
- gpr161 (G protein-coupled receptor 161): is active in, ISS
